Organism: Homo sapiens
Source: miEAA, miRTarBase mature

microRNAs (11):
hsa-miR-3124-3p, hsa-miR-211-5p, hsa-miR-128-3p, hsa-miR-4540, hsa-miR-6832-3p, hsa-miR-877-5p, hsa-miR-6838-3p, hsa-miR-204-5p, hsa-miR-483-3p, hsa-miR-6844, hsa-miR-9-5p

microRNA set: PI4K2A
